# normal growth on magnesium chloride

Organism: Schizosaccharomyces pombe
Source: PomBase single-locus phenotype annotations

A phenotype in which vegetative cell population growth is normal (i.e. indistinguishable from wild type) in a medium containing magnesium chloride.

Genes whose perturbation gives this phenotype (5):
- cdc7 (serine/threonine protein kinase SIN pathway Cdc7): cdc7-24 (unknown, Not assayed or wild type, cell growth assay) PMID:12354095
- ecm33 (extracellular leucine-rich repeat domain, receptor L domain-like Ecm33): ecm33delta (deletion, cell growth assay) PMID:22848669; ecm33-fgtF (partial_nucleotide_deletion, Not assayed or wild type, cell growth assay) PMID:22848669; ecm33-fgtC (partial_nucleotide_deletion, Not assayed or wild type, cell growth assay) PMID:22848669; 3 more
- meu17 (glucan-alpha-1,4-glucosidase): meu17delta (deletion, cell growth assay) PMID:41203586
- pmk1 (MAP kinase Pmk1): pmk1delta (deletion, cell growth assay) PMID:20164182
- pzh1 (serine/threonine protein phosphatase Pzh1): pzh1delta (deletion, cell growth assay) PMID:9762918

Identifier: FYPO:0005970
Synonyms: normal cell population growth in presence of magnesium chloride; normal cell population growth on magnesium chloride; normal cell population growth on MgCl2; normal growth on magnesium dichloride; normal vegetative cell population growth on magnesium chloride
Parent terms: is a normal vegetative cell population growth
